Hepatitis C virus (isolate NZL1): curated Gene Ontology annotations
Source: UniProt-GOA
Evidence codes: EXP inferred from experiment; ISS sequence or structural similarity

host cell cytoplasm (cellular component, GO:0030430)
- Q81258 (Genome polyprotein): located in, ISS

host cell endoplasmic reticulum membrane (cellular component, GO:0044167)
- Q81258: located in, ISS

host cell lipid droplet (cellular component, GO:0044186)
- Q81258: located in, EXP PMID:17188392; located in, ISS

host cell mitochondrial membrane (cellular component, GO:0044191)
- Q81258: located in, ISS

host cell mitochondrion (cellular component, GO:0033650)
- Q81258: located in, ISS

host cell nucleus (cellular component, GO:0042025)
- Q81258: located in, ISS

host cell plasma membrane (cellular component, GO:0020002)
- Q81258: located in, ISS

ATP hydrolysis activity (molecular function, GO:0016887)
- Q81258: enables, ISS

ribonucleoside triphosphate phosphatase activity (molecular function, GO:0017111)
- Q81258: enables, ISS
